Organism: Sus scrofa
Source: Gene Ontology annotations
Aspect: biological process
Evidence codes: IBA biological aspect of ancestor; IDA direct assay; IEA electronic annotation; ISS sequence or structural similarity

Genes annotated directly (2):
- NSRP1: involved in, IDA PMID:38474122
- SRSF1: involved in, ISS

Genes annotated directly: involved in, IEA (20):
AHNAK BRDT CCAR2 CCNL1 CCNL2 FAM50A FASTK FUS HNRNPA1 ILDR1 MBNL1 MBNL3 METTL4 MYOD1 RBFOX1 RBFOX2 RBFOX3 SNRNP70 SON ZNF326

Genes annotated directly: involved in, IBA; IEA (7):
- AKAP17A (A-kinase anchoring protein 17A)
- CLK2 (CDC like kinase 2)
- CLK3 (CDC like kinase 3)
- ESRP1
- HNRNPH1 (heterogeneous nuclear ribonucleoprotein H1)
- RBM38 (RNA binding motif protein 38)
- SRRM4 (serine/arginine repetitive matrix 4)

Genes annotated directly: involved in, IBA (15):
- RBM12B (RNA binding motif protein 12B)
- RBM20 (RNA binding motif protein 20)
- ZNF638 (zinc finger protein 638)
- RBM12 (RNA binding motif protein 12)
- AHNAK2 (AHNAK nucleoprotein 2)
- I3L5T6
- PTBP1 (polypyrimidine tract binding protein 1)
- PRX (periaxin)
- HNRNPF (heterogeneous nuclear ribonucleoprotein F)
- ZC3H10 (zinc finger CCCH-type containing 10)
- HNRNPH2 (heterogeneous nuclear ribonucleoprotein H2)
- ESRP2
- HNRNPL (heterogeneous nuclear ribonucleoprotein L)
- PTBP3 (polypyrimidine tract binding protein 3)
- GRSF1 (G-rich RNA sequence binding factor 1)

Further genes annotated to more specific terms (69):
- HABP4 (hyaluronan binding protein 4)
- YTHDC1 (YTH N6-methyladenosine RNA binding protein C1)
- NUP98 (nucleoporin 98 and 96 precursor)
- PCBP4 (poly(rC) binding protein 4)
- TMBIM6 (transmembrane BAX inhibitor motif containing 6)
- RBM24 (RNA binding motif protein 24)
- F1SF34
- RBM7 (RNA binding motif protein 7)
- SRSF5
- RBM15B (RNA binding motif protein 15B)
- RPS26 (ribosomal protein S26)
- RBM11 (RNA binding motif protein 11)
- RPS6KB1 (ribosomal protein S6 kinase B1)
- ARGLU1 (arginine and glutamate rich 1)
- PIK3R1 (phosphoinositide-3-kinase regulatory subunit 1)
- KHDRBS2 (KH RNA binding domain containing, signal transduction associated 2)
- THRAP3 (thyroid hormone receptor associated protein 3)
- PTBP2 (polypyrimidine tract binding protein 2)
- SLC38A2 (solute carrier family 38 member 2)
- RBM5 (RNA binding motif protein 5)
- ZBTB7A (zinc finger and BTB domain containing 7A)
- JMJD6 (jumonji domain containing 6, arginine demethylase and lysine hydroxylase)
- ANGEL2 (angel homolog 2)
- A0A286ZI50
- FMR1 (Fragile X messenger ribonucleoprotein 1)
- LARP7 (La ribonucleoprotein 7, transcriptional regulator)
- NOVA1
- NOVA2
- CELF6 (CUGBP Elav-like family member 6)
- CELF5 (CUGBP Elav-like family member 5)
- TIAL1 (TIA1 cytotoxic granule associated RNA binding protein like 1)
- H1-3 (H1.3 linker histone, cluster member)
- SRSF2
- PUF60
- ZPR1 (ZPR1 zinc finger)
- METTL16 (methyltransferase 16, RNA N6-adenosine)
- RBM8A (RNA binding motif protein 8A)
- RBM23 (RNA binding motif protein 23)
- SRSF9
- TIA1 (TIA1 cytotoxic granule associated RNA binding protein)
- SRSF3
- RBM39 (RNA binding motif protein 39)
- SRSF4
- A0A5G2QV38
- SRSF7
- SAP18 (Sin3A associated protein 18)
- SRSF10
- RBM4B (RNA binding motif protein 4B)
- ERN1 (endoplasmic reticulum to nucleus signaling 1)
- QKI (QKI, KH domain containing RNA binding)
- HNRNPK (heterogeneous nuclear ribonucleoprotein K)
- PRDX6 (peroxiredoxin 6)
- EIF4A3 (eukaryotic translation initiation factor 4A3)
- CELF4 (CUGBP Elav-like family member 4)
- SETX (senataxin)
- WTAP (WT1 associated protein)
- RNPS1 (RNA binding protein with serine rich domain 1)
- RBM25 (RNA binding motif protein 25)
- RBM14 (RNA binding motif protein 14)
- U2AF2 (U2 small nuclear RNA auxiliary factor 2)
- NCBP1 (nuclear cap binding protein subunit 1)
- SRSF12
- RBM15 (RNA binding motif protein 15)
- KHDRBS3 (KH RNA binding domain containing, signal transduction associated 3)
- SRRM1 (serine and arginine repetitive matrix 1)
- SNW1 (SNW domain containing 1)
- MAGOH (mago homolog, exon junction complex subunit)
- LOC102165761 (heterogeneous nuclear ribonucleoprotein U)
- RPS13 (ribosomal protein S13)

GO term: regulation of RNA splicing
Any process that modulates the frequency, rate or extent of RNA splicing, the process of removing sections of the primary RNA transcript to remove sequences not present in the mature form of the RNA and joining the remaining sections to form the mature form of the RNA.
Identifier: GO:0043484
Parent terms: is a regulation of gene expression; is a regulation of primary metabolic process
Regulates: regulates RNA splicing
Child terms with annotated genes: negative regulation of RNA splicing (16); positive regulation of RNA splicing (14); regulation of mRNA splicing, via spliceosome (72)
